GO term: uniporter activity
Species: Caenorhabditis elegans
Database: Gene Ontology annotations
Description: Catalysis of the transport of a single molecular species across a membrane; transport is independent of the movement of any other molecular species.
Identifier: GO:0015292
Synonyms: facilitated diffusion carrier; single-species transporter activity
Parent terms: is a secondary active transmembrane transporter activity
Aspect: molecular function
Evidence codes: IBA biological aspect of ancestor

Genes annotated directly (1):
- mcu-1 (Calcium uniporter protein, mitochondrial): enables, IBA
